response to UV
Arabidopsis thaliana, Gene Ontology annotations

Any process that results in a change in state or activity of a cell or an organism (in terms of movement, secretion, enzyme production, gene expression, etc.) as a result of an ultraviolet radiation (UV light) stimulus. Ultraviolet radiation is electromagnetic radiation with a wavelength in the range of 10 to 380 nanometers.

Identifier: GO:0009411
Synonyms: response to ultraviolet light stimulus; response to ultraviolet radiation stimulus; response to UV light stimulus; response to UV radiation stimulus
Parent terms: is a response to light stimulus
Child terms with annotated genes: UV protection (11); response to UV-B (72); response to UV-C (15); cellular response to UV (18); pigment accumulation in response to UV light (6); response to UV-A (4)
Aspect: biological process
Evidence codes: IBA biological aspect of ancestor; IEA electronic annotation; IEP expression pattern; IGI genetic interaction; IMP mutant phenotype; TAS traceable author statement

Genes annotated directly (30):
- 4CL1 (4-coumarate:CoA ligase 1): acts upstream of or within, IEP PMID:10417722
- 4CL2 (4-coumarate:CoA ligase 2): acts upstream of or within, IEP PMID:10417722
- 4CL3 (4-coumarate:CoA ligase 3): acts upstream of or within, IEP PMID:10417722
- AT1G05120 (Helicase protein with RING/U-box domain-containing protein): acts upstream of or within, IGI with AT1G02670 PMID:37628604
- AT3G61800 (ENTH/VHS protein): involved in, IEA; IBA
- AT5G17960 (Cysteine/Histidine-rich C1 domain family protein): acts upstream of or within, IEP PMID:25590629
- AT5G37890 (Protein with RING/U-box and TRAF-like domain): acts upstream of or within, IEP PMID:24015288
- BCS1 (cytochrome BC1 synthesi): acts upstream of or within, IEP PMID:25227923
- DDB2 (damaged DNA binding 2): involved in, IBA
- FSD2 (Fe superoxide dismutase 2): acts upstream of or within, IEP PMID:9765550
- HDH (histidinol dehydrogenase): acts upstream of or within, IEP PMID:10358052
- MGE1 (Co-chaperone GrpE family protein): acts upstream of or within, IEP PMID:22128139
- MYB60 (myb domain protein 60): involved in, IEP PMID:9839469
- MYB63 (myb domain protein 63): involved in, IEP PMID:9839469
- NDPK2 (nucleoside diphosphate kinase 2): acts upstream of or within, TAS PMID:15561724
- PAI3 (phosphoribosylanthranilate isomerase 3): acts upstream of or within, IEP PMID:11346937
- PTAC12 (plastid transcriptionally active 12): acts upstream of or within positive effect, IMP PMID:29283431
- RAD23A (Rad23 UV excision repair protein family): acts upstream of or within positive effect, IMP PMID:29283431
- RAD23B (Rad23 UV excision repair protein family): acts upstream of or within positive effect, IMP PMID:29283431
- RAD23C (Rad23 UV excision repair protein family): acts upstream of or within positive effect, IMP PMID:29283431
- RAD4 (DNA repair protein Rad4 family): acts upstream of or within positive effect, IMP PMID:29283431
- REV3 (recovery protein 3): acts upstream of or within, IMP PMID:12953110
- TT5 (Chalcone-flavanone isomerase family protein): acts upstream of or within, IMP PMID:8587977
- TT7 (Cytochrome P450 superfamily protein): acts upstream of or within, IEP PMID:11030432
- ULI3 (Cysteine/Histidine-rich C1 domain family protein): acts upstream of or within, IMP PMID:12581316
- UVH6 (RAD3-like DNA-binding helicase protein): acts upstream of or within, IMP PMID:9414549
- UVR3 (DNA photolyase family protein): acts upstream of or within, IMP PMID:9750104
- UVR8 (Regulator of chromosome condensation (RCC1) family protein): acts upstream of or within, IMP PMID:12226503
- XPB1 (DNA repair helicase XPB1-like protein): acts upstream of or within, IEP PMID:15656976 | involved in, IEA
- XPB2 (homolog of Xeroderma pigmentosum complementation group B 2): involved in, IEA

Further genes annotated to more specific terms (94):
ABC1, ABCB1, ABCB13, ABCB19, ACLA-1, ANL2, ARI12, ASHH1, AT1G01880, AT1G35210, AT1G51400, AT2G06040, AT2G22880, AT2G22960, AT2G42690, AT3G17800, AT3G48900, AT3G53600, AT4G15475, AT4G34280, AT5G17780, AT5G21900, ATCSA-1, BBX31, BES1,
CBP60G, CHC1, CKA1, CKA2, CKA3, COP1, CSD1, CSD2, CSD3, DREB2A, ELIP1, ELIP2, ERCC1, ETL1, F3H, FAH1, FVE, GLYI4, HAM1, HAM2, HKL3, HUA2, HY5, HYH, JAR1,
LIG6, MC8, MKP1, MPK3, MPK6, MYB11, MYB111, MYB12, MYB4, NAC13, PAD4, PAL1, PAP1, PCC1, PHR1, POLD3, POLH, Pol{lambda}, PR5, REV1, REV7, RHL41, RPA70B, RPL10B, RSR4,
RUP1, RUP2, RUS1, RUS2, SAC52, SAG12, SAG24, SARD1, SEP1, SEP2, SUV2, TED4, TK1a, TT4, UBQ3, UGT73C1, UGT84A1, UVI4, WRR4
